histone methacryllysine demethacrylase activity
Danio rerio, Gene Ontology annotations

Catalysis of the reaction: N6-methacrylyl-L-lysyl-[histone] + H2O = 2-methylprop-2-enoate + L-lysyl-[histone].

Identifier: GO:0140219
Parent terms: is a histone modifying activity
Aspect: molecular function
Evidence codes: ISS sequence or structural similarity

Genes annotated directly (1):
- sirt2 (sirtuin 2 (silent mating type information regulation 2, homolog) 2 (S. cerevisiae)): enables, ISS
